Organism: Homo sapiens
Source: Harmonizome dataset GO Cellular Component Annotations 2023
Set type: cellular component
Association: gene-cellular component associations from curated gene annotations
Measurement: association by literature curation

Genes (2):
- DAB2IP (DAB2 interacting protein)
- NFIB (nuclear factor I B)

Gene list: cerebellar mossy fiber
An axon arising from cerebellar projecting cells in the cochlea, vestibular nuclei, spinal cord, reticular formation, cerebellar nuclei and basilar pontine nuclei. Mossy fibers enter through all three cerebellar peduncles and send collaterals to the deep cerebellar nuclei, then branch in the white matter and terminate in the granule cell layer. Through this branching, a given mossy fiber can innervate several folia. Mossy fibers synapse on granule cells. The synaptic contacts are made at enlargements along the length of the mossy fiber called mossy fiber rosettes. The enlargements of the rosettes give the axons as mossy appearance in Golgi stained preparations. (Gene Ontology, GO_0044300)
Link: http://amigo.geneontology.org/amigo/term/GO:0044300
